# spondyloepimetaphyseal dysplasia, Missouri type

Organism: Rattus norvegicus
Source: Rat Genome Database disease ontology annotations
Evidence codes: ISO sequence orthology

A spondyloepimetaphyseal dysplasia that has material basis in mutations in the MMP13 gene which results in a pear-shaped vertebrae, abnormal metaphyseal changes, and genu varum deformities.

Genes annotated directly (1):
- Mmp13 (matrix metallopeptidase 13): ISO from CTD; ISO from OMIM; ISO from ClinVar PMID:16167086

Identifier: DOID:0080030
Synonyms: SEMD, Missouri type
Parent terms: is a autosomal dominant disease; is a spondyloepimetaphyseal dysplasia
